Hyperacusis
Homo sapiens, Enrichr library DisGeNET

Set type: genes associated with a disease
Resource: https://www.disgenet.org

Genes (14):
- BAZ1B (bromodomain adjacent to zinc finger domain 1B)
- CLIP2 (CAP-Gly domain containing linker protein 2)
- DEAF1 (DEAF1 transcription factor)
- ELN (elastin)
- FLII (FLII actin remodeling protein)
- GM2A (ganglioside GM2 activator)
- GTF2I (general transcription factor IIi)
- GTF2IRD1 (GTF2I repeat domain containing 1)
- IQSEC2 (IQ motif and Sec7 domain ArfGEF 2)
- LIMK1 (LIM domain kinase 1)
- MLXIPL (MLX interacting protein like)
- RAI1 (retinoic acid induced 1)
- RFC2 (replication factor C subunit 2)
- TBL2 (transducin beta like 2)
